PF4V1 (Homo sapiens): relations recorded in curated interaction databases

PF4V1 interacts with ADGRG2 (HPRD) [PMID 15174051]; ADRA1B (HPRD) [PMID 15174051]; AGA (HPRD) [PMID 15174051]; AHSG (HPRD) [PMID 15174051]; ALB (IntAct/BioGRID/HPRD) [PMID 15174051]; AMPD3 (HPRD) [PMID 15174051]; AP1M1 (HPRD) [PMID 15174051]; AP4E1 (HPRD) [PMID 15174051]; APOA1 (HPRD) [PMID 15174051]; APOA2 (HPRD) [PMID 15174051]; APOA4 (HPRD) [PMID 15174051]; APOC1 (HPRD) [PMID 15174051]; APOC2 (HPRD) [PMID 15174051]; APOC3 (HPRD) [PMID 15174051]; APOE (HPRD) [PMID 15174051]; ATG9A (BioGRID) [PMID 33961781]; ATM (HPRD) [PMID 15174051]; ATOH1 (IntAct) [PMID 33179750]; BBC3 (HPRD) [PMID 15174051]; BHLHA15 (IntAct) [PMID 33179750]; CABLES1 (HPRD) [PMID 15174051]; CAMTA1 (HPRD) [PMID 15174051]; CCL11 (IntAct/BioGRID) [PMID 28381538]; CCL19 (IntAct/BioGRID) [PMID 28381538]; CCL21 (IntAct/BioGRID) [PMID 28381538].
PF4V1 interacts with CCL22 (IntAct/BioGRID) [PMID 28381538]; CCL25 (IntAct/BioGRID) [PMID 28381538]; CCL26 (IntAct/BioGRID) [PMID 28381538]; CCL27 (IntAct/BioGRID) [PMID 28381538]; CCL28 (IntAct/BioGRID) [PMID 28381538]; CCL4 (BioGRID) [PMID 28381538]; CCL4L1 (IntAct/BioGRID) [PMID 28381538]; CCL4L2 (IntAct/BioGRID) [PMID 28381538]; CDC45 (HPRD) [PMID 15174051]; CDCP1 (HPRD) [PMID 15174051]; CEP44 (HPRD) [PMID 15174051]; CFB (HPRD) [PMID 15174051]; CFD (HPRD) [PMID 15174051]; CFH (HPRD) [PMID 15174051]; CHKB (HPRD) [PMID 15174051]; CLCA2 (HPRD) [PMID 15174051]; CNOT1 (HPRD) [PMID 15174051]; CRB1 (HPRD) [PMID 15174051]; CROT (HPRD) [PMID 15174051]; CST3 (HPRD) [PMID 15174051]; CTSL (HPRD) [PMID 15174051]; CXCL10 (IntAct/BioGRID) [PMID 28381538]; CXCL11 (IntAct/BioGRID) [PMID 28381538]; CXCL12 (IntAct/BioGRID) [PMID 28381538]; CXCL13 (IntAct/BioGRID) [PMID 28381538].
PF4V1 interacts with DCD (HPRD) [PMID 15174051]; DERL1 (HPRD) [PMID 15174051]; DGKG (HPRD) [PMID 15174051]; DICER1 (HPRD) [PMID 15174051]; DMD (HPRD) [PMID 15174051]; F2 (HPRD) [PMID 15174051]; F7 (HPRD) [PMID 15174051]; FGA (HPRD) [PMID 15174051]; FN1 (HPRD) [PMID 15174051]; GABBR1 (HPRD) [PMID 15174051]; GARIN5B (HPRD) [PMID 15174051]; GCN1 (HPRD) [PMID 15174051]; GFAP (HPRD) [PMID 15174051]; GJC2 (HPRD) [PMID 15174051]; GRAP2 (HPRD) [PMID 15174051]; GRHL3 (IntAct) [PMID 33179750]; GSN (HPRD) [PMID 15174051]; H2BC9 (IntAct/BioGRID) [PMID 30021884]; HP (HPRD) [PMID 15174051]; HPX (HPRD) [PMID 15174051]; IGDCC4 (HPRD) [PMID 15174051]; IGHG1 (HPRD) [PMID 15174051]; IGKC (HPRD) [PMID 15174051]; ITGA2 (HPRD) [PMID 15174051]; ITGB5 (HPRD) [PMID 15174051].
PF4V1 interacts with ITIH1 (HPRD) [PMID 15174051]; JARID2 (HPRD) [PMID 15174051]; KCNMA1 (HPRD) [PMID 15174051]; KLK3 (HPRD) [PMID 15174051]; KRT1 (HPRD) [PMID 15174051]; KRT10 (HPRD) [PMID 15174051]; KRT13 (HPRD) [PMID 15174051]; KRT14 (HPRD) [PMID 15174051]; KRT16 (HPRD) [PMID 15174051]; KRT5 (HPRD) [PMID 15174051]; KRT6A (HPRD) [PMID 15174051]; KRT6B (HPRD) [PMID 15174051]; KRT9 (HPRD) [PMID 15174051]; LAT (HPRD) [PMID 15174051]; LDB3 (HPRD) [PMID 15174051]; MIA2 (HPRD) [PMID 15174051]; MSC (IntAct) [PMID 33179750]; MYF6 (IntAct) [PMID 33179750]; MYL4 (HPRD) [PMID 15174051]; NCOA3 (HPRD) [PMID 15174051]; NLRC4 (HPRD) [PMID 15174051]; NPHS1 (HPRD) [PMID 15174051]; OBSL1 (HPRD) [PMID 15174051]; OR2T6 (HPRD) [PMID 15174051]; OR3A2 (HPRD) [PMID 15174051].
PF4V1 interacts with OR8D2 (HPRD) [PMID 15174051]; PALB2 (HPRD) [PMID 15174051]; PCDH1 (HPRD) [PMID 15174051]; PCED1B (HPRD) [PMID 15174051]; PDE4B (HPRD) [PMID 15174051]; PDZRN4 (HPRD) [PMID 15174051]; PEG3 (HPRD) [PMID 15174051]; PLA2G4F (HPRD) [PMID 15174051]; PLAG1 (HPRD) [PMID 15174051]; POU6F2 (HPRD) [PMID 15174051]; PPBP (HPRD) [PMID 15174051]; PRG4 (HPRD) [PMID 15174051]; PRSS3 (HPRD) [PMID 15174051]; QTRT2 (HPRD) [PMID 15174051]; RANBP2 (HPRD) [PMID 15174051]; RANBP3 (HPRD) [PMID 15174051]; RESF1 (HPRD) [PMID 15174051]; RLF (HPRD) [PMID 15174051]; RNF123 (BioGRID) [PMID 29676528]; RPS27A (BioGRID) [PMID 30021884]; RYR2 (HPRD) [PMID 15174051]; SACS (HPRD) [PMID 15174051]; SCAF1 (HPRD) [PMID 15174051]; SCN5A (HPRD) [PMID 15174051]; SEC61B (HPRD) [PMID 15174051].
PF4V1 interacts with SEMA6C (HPRD) [PMID 15174051]; SERPING1 (HPRD) [PMID 15174051]; SETX (HPRD) [PMID 15174051]; SGO2 (HPRD) [PMID 15174051]; SH3BP5 (HPRD) [PMID 15174051]; SLA2 (HPRD) [PMID 15174051]; SLC1A5 (HPRD) [PMID 15174051]; SLC25A13 (HPRD) [PMID 15174051]; SLC9A8 (HPRD) [PMID 15174051]; SMAD4 (IntAct) [PMID 33179750]; SORBS3 (HPRD) [PMID 15174051]; SOX14 (IntAct) [PMID 33179750]; SPAST (HPRD) [PMID 15174051]; SPATA31A7 (HPRD) [PMID 15174051]; ST13 (HPRD) [PMID 15174051]; TBX20 (IntAct) [PMID 33179750]; TCF12 (IntAct) [PMID 33179750]; TCF4 (IntAct) [PMID 33179750]; THRAP3 (HPRD) [PMID 15174051]; TIAM1 (HPRD) [PMID 15174051]; TLN2 (HPRD) [PMID 15174051]; TMEM115 (HPRD) [PMID 15174051]; TRAPPC11 (HPRD) [PMID 15174051]; TSC22D1 (HPRD) [PMID 15174051]; TTN (HPRD) [PMID 15174051].
PF4V1 interacts with TTPAL (HPRD) [PMID 15174051]; TTR (HPRD) [PMID 15174051]; UBA52 (IntAct/BioGRID) [PMID 30021884]; UBB (BioGRID) [PMID 30021884]; UBC (BioGRID) [PMID 30021884]; UBR1 (BioGRID) [PMID 33961781]; XCL1 (IntAct/BioGRID) [PMID 28381538]; XCL2 (IntAct/BioGRID) [PMID 28381538]; ZDHHC7 (IntAct) [PMID 33179750]; ZNF232 (HPRD) [PMID 15174051]; ZNF292 (HPRD) [PMID 15174051]; ZNF710 (IntAct) [PMID 33179750].